Gene set: extracellular matrix assembly (GO:0085029)
Species: Danio rerio
Database: FishEnrichr library GO Biological Process GeneRIF Predicted zscore
Set type: genes predicted for the term from their co-expression with genes already linked to it

Genes (107):
ackr3b, adgra2, ajuba, akt2, alcamb, amotl2a, boc, cad, cav1, cdh2, cdon, cemip2, cers2b, col12a1a, col12a1b, col18a1a, col1a1b, col4a5, col4a6, crabp2a, creb3l2, dag1, dlc, dld, dtnba,
dusp6, efnb2b, eng, epha4a, ephb4a, ephb4b, erbb2, fbn3, fermt2, fgf3, fgfr1a, fn1a, foxc1a, fras1, frem1b, frem3, fzd2, fzd7a, gas6, gata5, gli1, gli2a, gli2b, gpc4, greb1,
hmcn2, hoxb1a, hspg2, igf2bp1, il6st, inppl1a, itga5, itgb1a, jam3b, kdm6ba, kdr, kdrl, krt8, lama1, lamb1a, lrp5, macf1a, mcamb, mdka, meis1b, meox1, mmp14b, mmp15b, myh10, myo18ab,
myo1cb, net1, notch1b, notch3, pard6gb, plod1a, plxnb2a.1, ppp2r3a, prdm5, prpf8, qkia, quob, rbm24a, rock2a, sec31a, selenon, smad1, smo, sulf1, tie1, tp53bp2a, tpm4a, unc45b, vclb, vgll4b,
wls, wnt5b, wwtr1, yap1, ybx1, zbtb16a, zeb1b
